GO term: formation of translation preinitiation complex
Species: Drosophila melanogaster
Database: Gene Ontology annotations
Description: The joining of the small ribosomal subunit, ternary complex, and mRNA.
Identifier: GO:0001731
Synonyms: formation of translation pre-initiation complex; translation preinitiation complex assembly
Parent terms: is a protein-RNA complex assembly; part of cytoplasmic translational initiation
Aspect: biological process
Evidence codes: IBA biological aspect of ancestor; IEA electronic annotation; ISS sequence or structural similarity

Genes annotated directly (5):
- eIF1 (eukaryotic translation initiation factor 1): involved in, ISS
- eIF2beta (eukaryotic translation initiation factor 2 subunit beta): involved in, ISS; IBA
- eIF2D (eukaryotic translation initiation factor 2D): involved in, IEA; IBA
- eIF2gamma (eukaryotic translation initiation factor 2 subunit gamma): involved in, ISS; IBA
- mIF2 (mitochondrial translation initiation factor 2): involved in, ISS
